aromatic amino acid metabolic process
Pseudomonas aeruginosa PAO1, Gene Ontology annotations

The chemical reactions and pathways involving aromatic amino acid family, amino acids with aromatic ring (phenylalanine, tyrosine, tryptophan).

Identifier: GO:0009072
Synonyms: aromatic amino acid family metabolic process; aromatic amino acid family metabolism
Parent terms: is a amino acid metabolic process; is a carboxylic acid metabolic process
Child terms with annotated genes: aromatic amino acid biosynthetic process (38); aromatic amino acid catabolic process (23)
Aspect: biological process
Evidence codes: IEA electronic annotation

Genes annotated directly: involved in, IEA (5):
- fahA (fumarylacetoacetase)
- hpd (4-hydroxyphenylpyruvate dioxygenase)
- maiA (maleylacetoacetate isomerase)
- PA2473 (glutathione S-transferase)
- phhA (phenylalanine 4-monooxygenase)

Further genes annotated to more specific terms (54):
- aroB (3-dehydroquinate synthase)
- aroC (chorismate synthase)
- hisA (1-(5-phosphoribosyl)-5-[(5-phosphoribosylamino)methylideneamino] imidazole-4-carboxamide isomerase)
- hisB (imidazoleglycerol-phosphate dehydratase)
- hisC1 (histidinol-phosphate aminotransferase)
- hisC2 (histidinol-phosphate aminotransferase)
- hisD (histidinol dehydrogenase)
- hisE (phosphoribosyl-ATP pyrophosphatase)
- hisF1 (imidazole glycerol phosphate synthase subunit HisF)
- hisF2 (imidazole glycerol phosphate synthase subunit HisF)
- hisG (ATP phosphoribosyltransferase)
- hisH1 (imidazole glycerol phosphate synthase subunit HisH)
- hisH2 (imidazole glycerol phosphate synthase subunit HisH)
- hisI (phosphoribosyl-AMP cyclohydrolase)
- hmgA (homogentisate 1,2-dioxygenase)
- hutG (N-formylglutamate amidohydrolase)
- hutH (histidine ammonia-lyase)
- hutI (imidazolonepropionase)
- hutU (urocanate hydratase)
- kynA (tryptophan 2,3-dioxygenase)
- kynB (kynurenine formamidase KynB)
- kynU (kynureninase KynU)
- PA0335 (hypothetical protein)
- PA0467 (hypothetical protein)
- PA0473 (glutathione S-transferase)
- PA1750 (phospho-2-dehydro-3-deoxyheptonate aldolase)
- PA2843 (aldolase)
- PA2943 (phospho-2-dehydro-3-deoxyheptonate aldolase)
- PA3139 (aspartate aminotransferase)
- PA3174 (transcriptional regulator)
- PA3175 (formimidoylglutamase)
- PA3844 (hypothetical protein)
- PA4401 (glutathione S-transferase)
- PA4939 (ATP phosphoribosyltransferase)
- PA5093 (histidine/phenylalanine ammonia-lyase)
- PA5106 (N-formimino-L-glutamate deiminase)
- PA5184 (chorismate mutase)
- pabB (para-aminobenzoate synthase component I)
- pabC (4-amino-4-deoxychorismate lyase)
- pheA (bifunctional chorismate mutase/prephenate dehydratase)
- pheC (cyclohexadienyl dehydratase)
- phhC (aromatic amino acid aminotransferase)
- phhR (transcriptional regulator PhhR)
- phnA (anthranilate synthase component I)
- phnB (anthranilate synthase component II)
- phzC1 (phenazine biosynthesis protein PhzC)
- phzE1 (phenazine biosynthesis protein PhzE)
- trpA (tryptophan synthase subunit alpha)
- trpB (tryptophan synthase subunit beta)
- trpC (indole-3-glycerol phosphate synthase)
- trpD (anthranilate phosphoribosyltransferase)
- trpE (anthranilate synthase component I)
- trpF (N-(5'-phosphoribosyl)anthranilate isomerase)
- trpG (anthranilate synthase component II)
